Organism: Mus musculus
Source: Alliance of Genome Resources curated wild-type expression
Aspect: anatomical structure

Genes expressed here (85):
- Pdgfra (platelet derived growth factor receptor, alpha polypeptide): (TS23, RNA in situ)
- Csrp1 (cysteine and glycine-rich protein 1): (TS23, RNA in situ)
- Pdlim3 (PDZ and LIM domain 3): (TS23, RNA in situ); (TS23, RNA in situ) PMID:19000842
- Hhip (Hedgehog-interacting protein): (TS23, RNA in situ) PMID:19000842
- Aqp1 (aquaporin 1): (TS23, immunohistochemistry) PMID:18618131; (TS23, immunohistochemistry); 3 more
- Kit (Kit proto-oncogene receptor tyrosine kinase): (TS23, immunohistochemistry) PMID:15592099
- Esrrg (estrogen-related receptor gamma): (TS27, immunohistochemistry) PMID:21138943
- Hoxa10 (homeobox A10): (TS23, RNA in situ)
- Sparc (secreted acidic cysteine rich glycoprotein): (TS23, RNA in situ)
- Mgp (matrix Gla protein): (TS23, RNA in situ)
- Susd2 (sushi domain containing 2): (TS23, RNA in situ)
- Tgfb1i1 (transforming growth factor beta 1 induced transcript 1): (TS23, RNA in situ)
- Aff3 (AF4/FMR2 family, member 3): (TS23, RNA in situ)
- Inhbb (inhibin beta-B): (TS25, RNA in situ) PMID:7619733
- Pid1 (phosphotyrosine interaction domain containing 1): (TS23, RNA in situ)
- Igf2r (insulin-like growth factor 2 receptor): (TS25, RNA in situ) PMID:1319896
- Peg3 (paternally expressed 3): (TS23, RNA in situ)
- Tac1 (tachykinin 1): (TS24, immunohistochemistry) PMID:16142452; (TS28, immunohistochemistry) PMID:16142452
- Agtr2 (angiotensin II receptor, type 2): (TS25, RNA in situ) PMID:10024874
- Id4 (inhibitor of DNA binding 4): (TS27, RNA in situ)
- Myc (Myc proto-oncogene, bHLH transcription factor): (TS23, RNA in situ)
- Tpm2 (tropomyosin 2, beta): (TS23, RNA in situ)
- Edaradd (EDAR associated via death domain): (TS23, RNA in situ)
- Ptch1 (patched 1): (TS23, RNA in situ); (TS27, RNA in situ); 1 more
- Ccnd1 (cyclin D1): (TS23, RNA in situ)
- Ltbp1 (latent transforming growth factor beta binding protein 1): (TS23, RNA in situ)
- Pou3f1 (POU domain, class 3, transcription factor 1): (TS23, RNA in situ)
- Ano1 (anoctamin 1, calcium activated chloride channel): (TS23, RNA in situ)
- Emilin1 (elastin microfibril interfacer 1): (TS23, RNA in situ)
- Tshz3 (teashirt zinc finger family member 3): (TS23, RNA in situ)
- Osr1 (odd-skipped related transcription factor 1): (TS27, knock-in reporter) PMID:28724605
- Lrp2 (low density lipoprotein receptor-related protein 2): (TS23, immunohistochemistry)
- Id2 (inhibitor of DNA binding 2): (TS23, RNA in situ)
- Myct1 (myc target 1): (TS23, RNA in situ)
- Gja1 (gap junction protein, alpha 1): (TS23, RNA in situ)
- Eya4 (EYA transcriptional coactivator and phosphatase 4): (TS23, RNA in situ)
- Tbx18 (T-box18): (TS25, immunohistochemistry) PMID:26235987
- Gria4 (glutamate receptor, ionotropic, AMPA4 (alpha 4)): (TS23, RNA in situ)
- Tcf21 (transcription factor 21): (TS23, RNA in situ)
- Gata2 (GATA binding protein 2): (TS26, RNA in situ)
- Nfs1 (nitrogen fixation gene 1 (S. cerevisiae)): (TS23, RNA in situ)
- Sema5a (sema domain, seven thrombospondin repeats (type 1 and type 1-like), transmembrane domain (TM) and short cytoplasmic domain, (semaphorin) 5A): (TS23, RNA in situ)
- Itgav (integrin alpha V): (TS23, immunohistochemistry) PMID:21855915
- Hapln1 (hyaluronan and proteoglycan link protein 1): (TS23, RNA in situ)
- Calca (calcitonin/calcitonin-related polypeptide, alpha): (TS28, immunohistochemistry) PMID:16142452; (TS24, immunohistochemistry) PMID:16142452
- Snai2 (snail family zinc finger 2): (TS23, RNA in situ)
- Ppp1r3c (protein phosphatase 1, regulatory subunit 3C): (TS23, RNA in situ)
- Fhl2 (four and a half LIM domains 2): (TS23, RNA in situ)
- Tgm5 (transglutaminase 5): (TS23, RNA in situ)
- Crim1 (cysteine rich transmembrane BMP regulator 1): (TS23, knock-in reporter) PMID:17106887
- Mfap4 (microfibrillar-associated protein 4): (TS23, RNA in situ)
- Mmrn1 (multimerin 1): (TS23, RNA in situ)
- Hopx (HOP homeobox): (TS23, RNA in situ)
- Sncaip (synuclein, alpha interacting protein (synphilin)): (TS23, RNA in situ)
- Prickle2 (prickle planar cell polarity protein 2): (TS23, RNA in situ)
- Col23a1 (collagen, type XXIII, alpha 1): (TS23, RNA in situ)
- Postn (periostin, osteoblast specific factor): (TS25, immunohistochemistry) PMID:21855915; (TS23, immunohistochemistry) PMID:21855915
- Lgals1 (lectin, galactose binding, soluble 1): (TS23, RNA in situ)
- Olfml3 (olfactomedin-like 3): (TS23, RNA in situ)
- Meis1 (Meis homeobox 1): (TS23, RNA in situ)
- Igf1 (insulin-like growth factor 1): (TS23, RNA in situ)
- Acta2: (TS28, immunohistochemistry) PMID:25389758; (TS28, immunohistochemistry) PMID:25968320; 6 more
- Slco4c1 (solute carrier organic anion transporter family, member 4C1): (TS23, RNA in situ)
- Alx1 (ALX homeobox 1): (TS23, RNA in situ)
- Lix1l (Lix1-like): (TS23, RNA in situ)
- Myl9 (myosin, light polypeptide 9, regulatory): (TS23, RNA in situ)
- Gulp1 (GULP, engulfment adaptor PTB domain containing 1): (TS23, RNA in situ)
- Nebl (nebulette): (TS23, RNA in situ)
- Aard (alanine and arginine rich domain containing protein): (TS23, RNA in situ)
- Col14a1 (collagen, type XIV, alpha 1): (TS23, RNA in situ)
- Col6a3 (collagen, type VI, alpha 3): (TS23, RNA in situ)
- Tgfb2 (transforming growth factor, beta 2): (TS23, RNA in situ)
- Mtcl1 (microtubule crosslinking factor 1): (TS26, RNA in situ)
- Syisl (Synpo2 intron sense-overlapping lncRNA): (TS23, RNA in situ)
- Gas6 (growth arrest specific 6): (TS23, RNA in situ)
- Vldlr (very low density lipoprotein receptor): (TS23, RNA in situ)
- Trpv1 (transient receptor potential cation channel, subfamily V, member 1): (TS27, immunohistochemistry) PMID:16142452; (TS28, immunohistochemistry) PMID:16142452; 3 more
- Bach2os (BTB and CNC homology 2, opposite strand): (TS23, RNA in situ)
- Pgf (placental growth factor): (TS23, RNA in situ)
- Casp4 (caspase 4, apoptosis-related cysteine peptidase): (TS23, RNA in situ)
- Mylk (myosin, light polypeptide kinase): (TS28, RNA in situ) PMID:11121372
- Col3a1 (collagen, type III, alpha 1): (TS23, RNA in situ)
- Col5a2 (collagen, type V, alpha 2): (TS23, RNA in situ)
- S1pr3 (sphingosine-1-phosphate receptor 3): (TS23, RNA in situ)
- Myh11: (TS28, RNA in situ); (TS28, RNA in situ) PMID:17452023; 4 more

Structure: ureteral smooth muscle layer
Identifier: EMAPA:28811
Parent terms: is a smooth muscle tissue; part of ureter; part of ureteral mesenchyme
Child terms with annotated genes: ureteral smooth muscle layer smooth muscle component (13); ureteral smooth muscle layer inner longitudinal muscle (1); ureteral smooth muscle layer outer circular muscle (1); ureteral smooth muscle layer interstitium (16)
